# congenital disorder of glycosylation Iaa

Organism: Xenopus laevis
Source: Alliance of Genome Resources disease annotations
Evidence codes: IEA electronic annotation

A congenital disorder of glycosylation I that is characterized by fibroblasts with reduced dolichol profiles and enhanced accumulation of free cholesterol and has material basis in homozygous mutation in the NUS1 gene on chromosome 6q22.

Associated genes (2):
- nus1.L (NUS1, dehydrodolichyl diphosphate synthase subunit L homeolog): implicated via orthology, IEA based on NUS1 (Hsa)
- nus1.S (NUS1, dehydrodolichyl diphosphate synthase subunit S homeolog): implicated via orthology, IEA based on NUS1 (Hsa)

Identifier: DOID:0080553
Synonyms: CDG1AA; congenital disorder of glycosylation 1aa; congenital disorder of glycosylation type 1AA; congenital disorder of glycosylation type Iaa
Parent terms: is a congenital disorder of glycosylation type I; is a autosomal recessive disease
